# CYANOGEN BROMIDE

Organism: Homo sapiens
Source: DSigDB
Evidence: text mining of abstracts

Genes named with it (1):
- HPD (4-hydroxyphenylpyruvate dioxygenase): PMID 20094858, 23203693, 24076468, 22819936, 21213258, 22841980
